GO term: cytoplasmic side of trans-Golgi network membrane
Species: Bos taurus
Database: Gene Ontology annotations
Description: The leaflet of the trans-Golgi network membrane that faces the cytoplasm, including any protein embedded in, attached to, or peripherally associated with it. This is the site of interaction where cytoplasmic proteins interact with proteins involved in vesicle formation and targeting.
Identifier: GO:0160281
Synonyms: cytoplasmic face of trans-Golgi network membrane; cytoplasmic leaflet of trans-Golgi network membrane; cytoplasmic side of trans-Golgi network
Parent terms: is a cytoplasmic side of membrane; part of trans-Golgi network membrane
Aspect: cellular component
Evidence codes: IEA electronic annotation

Genes annotated directly (1):
- PI4KB (phosphatidylinositol 4-kinase beta): is active in, IEA
